Kinase: CASK (calcium/calmodulin dependent serine protein kinase)
Species: Homo sapiens
Database: PTMsigDB
Category: kinase substrate sites curated by PhosphoSitePlus

Substrates and sites (2):
- CASK (calcium/calmodulin dependent serine protein kinase): S151; S155
- NRXN1 (neurexin 1): S425; S424; S428
